Organism: Mus musculus
Source: UniBind robust binding sites (part 1 of 3)
Method: ChIP-seq peaks with a well-placed motif match, within 1000 bases of a transcription start site; from most of the collection's experiments

Genes with a site, most supported first (8440):
Lypla1, Gm37988, Tcea1, Atp6v1h, ENSMUSG00000097797, ENSMUSG00000079671, Mybl1, Vcpip1, Gm39590, Snhg6, Gm15818, Cops5, Cspp1, Arfgef1, Ncoa2, Lactb2, Gm37444, Terf1, Gm7634, Gm28095, Gm38342, Eloc, D030040B21Rik, Ly96, Mir206,
Lincmd1, Mcm3, Gm20587, Efhc1, ENSMUSG00000102766, Mir30a, Ogfrl1, Sdhaf4, ENSMUSG00000102495, Lmbrd1, Phf3, Ptp4a1, Rab23, Zfp451, Gm37067, Dst, Gm23792, Gm38157, Mir6896, Imp4, Vma22, Fam168b, Gm37146, Gm38049, Uggt1,
ENSMUSG00000102762, Cnnm3, Ankrd39, Actr1b, Tmem131, Vwa3b, ENSMUSG00000086064, Unc50, Coa5, Tsga10, Lipt1, Chst10, Nms, Cnot11, Map4k4, Il1r1, Gm17970, Il1rl1, Il18rap, Slc9a4, Gm35801, ENSMUSG00000102676, Slc9a2, Nck2, Uxs1,
Gm26352, Mettl21c, 4930521E06Rik, Gm38211, Gm8304, Wdr75, Dnah7b, Slc39a10, Cavin2, 9330175M20Rik, ENSMUSG00000101702, Nabp1, Gm28323, Myo1b, Nab1, Asnsd1, Gm28551, Asdurf, Stk17b, Ccdc150, 4930444A19Rik, Gm37370, Coq10b, ENSMUSG00000103030, Rftn2,
ENSMUSG00000097649, Gm36986, Satb2, ENSMUSG00000087022, ENSMUSG00000101129, Aox3, Clk1, Ppil3, Nif3l1, Ndufb3, Hycc2, ENSMUSG00000100202, Gm20257, Trak2, Mpp4, ENSMUSG00000089276, Sumo1, Gm37977, Fam117b, Gm37531, Gm18829, Wdr12, Carf, Nbeal1, Cyp20a1,
ENSMUSG00000103822, Abi2, Gm11576, Pard3b, Gm29640, Pard3bos3, Nrp2, ENSMUSG00000100811, Gm24942, Eef1b2, Ndufs1, Fastkd2, Mdh1b, ENSMUSG00000086836, Klf7, ENSMUSG00000100437, Plekhm3, Idh1, Pikfyve, Crygf, Gm37285, Lancl1, Ikzf2, Gm37930, Atic,
Fn1, Apol7d, ENSMUSG00000099707, Gm28818, Mreg, ENSMUSG00000094655, ENSMUSG00000094050, ENSMUSG00000093956, ENSMUSG00000093843, Tmem169, Pecr, Xrcc5, Smarcal1, 6030407O03Rik, Mir1928, Aamp, Pnkd, Gm37503, Tmbim1, Ctdsp1, Cnot9, Usp37, Zfp142, Bcs1l, Rnf25,
Stk36, Prkag3, Cnppd1, Ankzf1, Atg9a, Resp18, Dnpep, Gmppa, Obsl1, Inha, Stk11ip, Farsb, Acsl3, Scg2, Wdfy1, ENSMUSG00000104497, 2310015K22Rik, Cul3, Gm37210, Irs1, Rhbdd1, ENSMUSG00000104493, ENSMUSG00000065055, Gm36999, Agfg1,
ENSMUSG00000093782, Mir6353, Pid1, Dner, Mir5126, Gm37738, Mir8096, Psmd1, Htr2b, ENSMUSG00000087538, Snord82, Nucleolin, ENSMUSG00000073627, Ptma, Nppc, Gm37447, Eif4e2, Gigyf2, Dgkd, Gm19582, Usp40, Ugt1a6a, Gm15374, Trpm8, Gm29538,
ENSMUSG00000099848, 1700067G17Rik, Sh3bp4, Agap1, Gm38277, Gm36970, ENSMUSG00000103978, Ube2f, Scly, Ilkap, Hes6, Gm28382, Gm19085, Asb1, Otos, Dusp28, Rnpepl1, 5033417F24Rik, Kif1a, Sned1, Pask, Ppp1r7, Hdlbp, Farp2, Thap4,
Atg4b, D2hgdh, Pam, B230216N24Rik, Gm7967, Gm37779, Phlpp1, Gm20753, ENSMUSG00000100247, Bcl2, Kdsr, Serpinb8, Nifk, Clasp1, Gm26080, Rnu4atac, ENSMUSG00000107722, Ralb, Epb41l5, Ptpn4, Dbi, 3110009E18Rik, Gm29345, Insig2, ENSMUSG00000101791,
Slc35f5, Gpr39, Nckap5, Ccnt2, 2900009J06Rik, Zranb3, R3hdm1, Mcm6, Cxcr4, Mapkapk2, Dyrk3, Rassf5, Gm37954, ENSMUSG00000099959, Slc41a1, Nucks1, Lemd1, Klhdc8a, Nuak2, Rbbp5, 6030442K20Rik, Ppp1r15b, Gm26616, Kiss1, Zbed6,
Zc3h11a, Atp2b4, Gm28441, Prelp, Gm1627, Gm18970, Gm38140, Ppfia4, Cyb5r1, ENSMUSG00000096712, Ube2t, Lgr6, Ptprv, Arl8a, Gm26642, Elf3, Rnpep, Timm17a, Shisa4, Ipo9, ENSMUSG00000102474, Nav1, Tmem9, Camsap2, Ddx59,
9230116N13Rik, Zfp281, Platr23, ENSMUSG00000097113, ENSMUSG00000097448, Gm22727, Gm37099, Gm4258, Gm37124, ENSMUSG00000104145, Gm26936, Gm28501, Nek7, Dennd1b, Gm37045, Gm43544, Zbtb41, Aspm, B3galt2, Cdc73, Glrx2, Pla2g4a, Ptgs2, Ptgs2os, Gm9687,
Ptgs2os2, Rbm3-ps, Tpr, Odr4, Swt1, Trmt1l, ENSMUSG00000103238, Smg7, ENSMUSG00000100702, Nmnat2, ENSMUSG00000079138, Rgs16, Rnasel, C230024C17Rik, Gm9530, Mr1, Stx6, Acbd6, Cep350, ENSMUSG00000102833, Gm37648, Sec16b, Cop1, Gm37115, Tnr,
Gm24719, Rabgap1l, Gm37212, Zbtb37, Gas5, Gm26224, Gm22357, Gm22489, Cenpl, Dars2, Klhl20, Prdx6, Pigc, Gm38304, 2810442N19Rik, Mir199a-2, Dnm3os, Prrx1, Gm29500, Rpsa-ps1, Sell, Slc19a2, Nme7, Blzf1, Gm32391,
ENSMUSG00000103383, Gm32569, Mpc2, Dcaf6, ENSMUSG00000087886, Mpzl1, Creg1, Pou2f1, Gm26665, Gpa33, Tada1, Aldh9a1, ENSMUSG00000095752, Mgst3, Pbx1, Gm37839, Gm15852, Hsd17b7, 3110045C21Rik, Ddr2, Uap1, Uhmk1, 4930500M09Rik, Atf6, ENSMUSG00000053925,
Fcrlb, Fcgr4, Cfap126, Tomm40l, Ndufs2, Ppox, Ufc1, Dedd, Gm37154, Usf1, Alyref2, ENSMUSG00000094668, Cd244a, Ly9, Igsf8, Pigm, Tagln2, Dusp23, Ifi204, Ifi211, Ifi205, Or10aa1, Fh1, Cep170, Akt3,
Zbtb18, Gm26801, Adss2, ENSMUSG00000104126, Gm38300, Drc8, Sccpdh, Ahctf1, ENSMUSG00000073486, Gm37070, Cdc42bpa, Gm38169, ENSMUSG00000103636, Coq8a, Psen2, Gm31728, Itpkb, ENSMUSG00000055676, Gm37267, Parp1, Lin9, Acbd3, Tmem63a, Gm37431, Nvl,
Cnih4, Enah, Trp53bp2, ENSMUSG00000073482, Capn2, Disp1, Taf1a, Gm34068, Gm38332, Gm38108, Dusp10, 1700056E22Rik, Gm37800, Gm38358, Hlx, Mtarc1, Mtarc2, ENSMUSG00000088562, C130074G19Rik, Rab3gap2, Eprs1, ENSMUSG00000097261, Gm37491, Gm37849, Rrp15,
ENSMUSG00000097784, Ptpn14, Gm37422, Angel2, Vash2, Flvcr1, ENSMUSG00000097845, Gm37074, Gm37168, Ppp2r5a, ENSMUSG00000102246, Ints7, Dtl, ENSMUSG00000095504, ENSMUSG00000097416, Traf5, Gm26879, Gm37055, ENSMUSG00000094131, ENSMUSG00000100872, Sertad4, Gm15867, Hsd11b1, Plxna2, ENSMUSG00000103776,
Mir3962, Cr1l, Ppp1r14c, Plekhg1, ENSMUSG00000082123, Zbtb2, Gm21781, Ccdc170, Esr1, Fbxo5, Rgs17, Gm10945, Cnksr3, Pcmt1, Nup43, Lats1, Katna1, Ginm1, B430219N15Rik, Ppil4, ENSMUSG00000111165, ENSMUSG00000112146, Rab32, Gm16577, Utrn,
Stx11, Zc2hc1b, Phactr2, Fuca2, Adat2, Pex3, Gm48843, Gm37299, ENSMUSG00000019865, Vta1, Gm47710, Cited2, Txlnb, Gm20655, Ccdc28a, ENSMUSG00000096977, Nhsl1, Gm48546, Gm48563, Ifngr1, Pex7, Map3k5, Bclaf1, ENSMUSG00000069713, Mtfr2,
Sgk1, E030030I06Rik, Raet1e, H60b, Rps12, Gm23130, Vnn3, Gm40614, Gm15271, ENSMUSG00000081259, ENSMUSG00000087400, Enpp3, Akap7, ENSMUSG00000112371, Arhgap18, 9330159F19Rik, Rnf146, Gm30698, Trmt11, Ncoa7, Gm47693, Calhm6, Gm26564, Tspyl4, Frk,
ENSMUSG00000097742, Gm31378, Fam229b, Tube1, Gm48486, Fyn, ENSMUSG00000111358, Rev3l, Slc60a2b, ENSMUSG00000097890, Rpf2, Cdk19, ENSMUSG00000038491, Ddo, Wasf1, Cdc40, Ak9, Gm47473, Zbtb24, Cd164, ENSMUSG00000090708, 5730435O14Rik, Cep57l1, Sesn1, Snx3,
Scml4, ENSMUSG00000111293, ENSMUSG00000111171, Pdss2, Bend3, Prdm1, Prep, Gm26016, Ascc3, Dcbld1, Rps19-ps10, Nus1, Gm20597, Mcm9, Gja1, Gm36595, Gm48053, Hsf2, 4930467K11Rik, Serinc1, Lims1, Ranbp2, Ccdc138, Gm53043, Septin10,
Sowahc, Mcu, ENSMUSG00000071280, ENSMUSG00000091184, Chst3, Psap, Vsir, Slc29a3, ENSMUSG00000112592, ENSMUSG00000093573, Sgpl1, Adamts14, Gm48086, Lrrc20, Ppa1, Sar1a, ENSMUSG00000112581, Tysnd1, Supv3l1, 4930507D05Rik, Kifbp, ENSMUSG00000105203, Ccar1, Hnrnph3, Pbld2,
Herc4, ENSMUSG00000045391, Dnajc12, ENSMUSG00000112267, Gm31763, Reep3, Jmjd1c, Nrbf2, Gm49454, Egr2, 4930563J15Rik, ENSMUSG00000112619, Rtkn2, Arid5b, Gm7594, Rhobtb1, A930033H14Rik, Cdk1, Gm47211, Gm18636, Ank3, Ccdc6, ENSMUSG00000052426, Fam13c, Gm48022,
Gm48025, Bicc1, ENSMUSG00000112566, Cisd1, Ipmk, Zwint, Gm15398, Specc1l, Snrpd3, Gucd1, Ddt, Gstt3, Gm20441, Zfp280b, Slc5a4a, Gm16240, Pcnt, Lss, Col6a1, Gm48276, Slc19a1, Sumo3, Gm49325, Trappc10, Agpat3,
Gm47992, Cstb, ENSMUSG00000112623, Hacl2, 2610008E11Rik, Gm47015, Tpgs1, Rnf126, Prss57, Gm17134, Med16, ENSMUSG00000095023, ENSMUSG00000095615, Abca7, Gpx4, Sbno2, Atp5f1d, Midn, Cirbp, Fam174c, Pwwp3a, Ndufs7, Gamt, Mbd3, Uqcr11,
Tcf3, Rexo1, Csnk1g2, Ap3d1, Sf3a2, Plekhj1, Tmprss9, Timm13, Gadd45b, Thop1, Map2k2, Dapk3, ENSMUSG00000085779, Pip5k1c, Cactin, Nfic, Ncln, Gm47697, BC025920, Sirt6, Gm10778, Zfp873, BC024063, Zfp938, Gm4924,
Uqcc6, Tdg, ENSMUSG00000111699, Ric8b, Fhl4, Tmem263, Mterf2, Abtb3, Prdm4, Rtcb, Bpifc, Gm15990, 1810014B01Rik, Hsp90b1, Ttc41, ENSMUSG00000092686, ENSMUSG00000054027, Igf1, Gnptab, Utp20, Gas2l3, Nr1h4, Slc17a8, Gm47591, Ikbip,
Apaf1, Slc25a3, Tmpo, Mir1931, Lta4h, Amdhd1, Ccdc38, Snrpf, 4933408J17Rik, Metap2, Gm48126, Gm16155, Tmcc3, Cep83, Cep83os, ENSMUSG00000088608, Gm29684, Gm48880, Cradd, 5730420D15Rik, Nudt4, ENSMUSG00000112439, ENSMUSG00000074780, Gm47708, Eea1,
ENSMUSG00000117008, ENSMUSG00000094523, Gm33981, Dcn, Gm8633, Gm37631, Poc1b, Gm48884, Dusp6, LOC118567817, Gm34983, Rlig1, Gm35722, Ccdc59, Mettl25, Acss3, Gm29674, Ppp1r12a, Gm36283, Csrp2, ENSMUSG00000088553, Osbpl8, Gm17849, Nap1l1, Gm30262,
Gm47864, ENSMUSG00000112706, Glipr1, Glipr1l3, Atxn7l3b, ENSMUSG00000097185, Gm47522, Tph2, Tmem19, Ptprb, ENSMUSG00000093404, D630029K05Rik, Cct2, Yeats4, Gm48772, Slc35e3, Rap1b, Saxo6, Gm47480, Cand1, Helb, Llph, Mir763, Msrb3, ENSMUSG00000086522,
Wif1, ENSMUSG00000112846, Tbk1, Xpot, Gm47582, Gm36208, Mon2, Tafa2, Gm9111, Gm47972, Avil, Tsfm, Mettl1, Cdk4, Tspan31, A730063M14Rik, Os9, Arhgef25, Dtx3, F420014N23Rik, Dctn2, Ddit3, ENSMUSG00000092384, LOC139637967, Mars1,
ENSMUSG00000098057, Gli1, Inhbe, R3hdm2, Shmt2, Nab2, ENSMUSG00000040195, Myo1a, Sdr9c7, Gm23996, Hsd17b6, Naca, Atp5f1b, Snord59a, ENSMUSG00000111947, Baz2a, Rbms2, Gls2, Timeless, Stat2, Pan2, Cnpy2, Cs, Coq10a, Ankrd52,
Smarcc2, Mir8105, Myl6b, Esyt1, Gm29585, Rpl41, Pa2g4, Rps26, Rab5b, Pym1, Ormdl2, Sarnp, Bloc1s1, Or6c65, Or10i1-ps1, ENSMUSG00000112195, Gm31793, Pik3ip1, Gm12592, Limk2, Selenom, Smtn, Gm11951, Morc2a, Tug1,
Pes1, Rnf215, Sf3a1, Castor1, Lif, Thoc5, Ap1b1, Gas2l1, Gm25142, Xbp1, Ccdc117, Mrps24, Urgcp, Ube2d-ps, Dbnl, Polm, Gck, Ddx56, Tmed4, Ogdh, Ppia, H2az2, Gm22123, Purb, Snora9,
Snhg15, Ccm2, Tns3, ENSMUSG00000086584, Sec61g, Plek, Cnrip1, Gm12022, Actr2, Cep68, ENSMUSG00000083792, Sertad2, Gm12037, Peli1, Vps54, Ugp2, Gm12043, Wdpcp, Mdh1, Ehbp1, Gm12052, ENSMUSG00000085803, Gm12055, ENSMUSG00000077621, B3gnt2,
Zrsr1, Commd1, Fam161a, Usp34, Papolg, Vrk2, ENSMUSG00000068314, Pnpt1, Cfap36, Rps27a, Clhc1, Gm12092, Rtn4, Eml6, Sptbn1, Cimip6, ENSMUSG00000087474, ENSMUSG00000085772, Nprl3, Hbq1b, Ubtd2, Stk10, Gm12111, Npm1, Spdl1,
Mat2b, Nudcd2, Hmmr, Ccng1, Pttg1, Pwwp2a, Ttc1, Gm12153, ENSMUSG00000092889, Rnf145, 4930597A21Rik, Ebf1, Gm37695, ENSMUSG00000086686, Clint1, Adam19, Rack1, Gm25296, Trim7, Cdk2ap1rt, Ifi47, ENSMUSG00000082116, Zfp62, Mgat1, Sqstm1,
Mgat4b, Maml1, Hnrnph1, Zfp354c, Hnrnpab, Nhp2, Rmnd5b, Trappc2b, Jade2, Ube2b, Gm12204, Cdkl3, Gm12205, ENSMUSG00000093006, Vdac1, 9530068E07Rik, Zcchc10, Uqcrq, ENSMUSG00000049427, Mir7671, Carinh, ENSMUSG00000082380, ENSMUSG00000081098, P4ha2, Fnip1,
Cdc42se2, Lyrm7, Anxa6, Slc36a2, Atox1, G3bp1, Glra1, Mfap3, Fam114a2, Galnt10, Gm12247, Irgm2, Igtp, Zfp692, Gm12258, Zfp39, ENSMUSG00000086063, Rnf187, Trim17, H2ac25, H2bc26, ENSMUSG00000106175, Iba57, Gjc2, Guk1,
2310033P09Rik, ENSMUSG00000072898, Zfp867, ENSMUSG00000084145, Flcn, ENSMUSG00000087249, Cops3, Nt5m, Med9, Med9os, Pemt, Rai1, Mir6921, Srebf1, Tom1l2, Drc3, Gid4, Atpaf2, ENSMUSG00000083412, Alkbh5, Top3a, Smcr8, Dhrs7b, Natd1, Map2k3os,
Aldh3a2, Grap, Prpsap2, Ulk2, ENSMUSG00000083212, Zswim7, Ttc19, Ncor1, Trpv2, Snord49b, Snord49a, 2410006H16Rik, ENSMUSG00000085532, Elac2, Map2k4, Tmem220, Stx8, Cfap52, Gm12305, Myh10, Ndel1, Ctc1, Aurkb, Borcs6, ENSMUSG00000072809,
Tmem107, Snord118, Gm12306, Per1, Kcnab3, Rnf227, Cyb5d1, Naa38, Kdm6bos, Wrap53, Trp53, Sat2, Fxr2, Gm12309, Mpdu1, Mir1934, Cd68, Eif4a1, Tnfsfm13, Tnfsf12, Polr2a, Zbtb4, Chrnb1, Spem2, Nlgn2,
Tmem256, Tmem95, 2810408A11Rik, Neurl4, Eif5a, Ctdnep1, Elp5, ENSMUSG00000105100, Gabarap, Dlg4, Slc16a11, Pelp1, Psmb6, Pld2, Mink1, Gm12315, Slc25a11, Rnf167, Pfn1, Eno3, Spag7, Kif1c, Inca1, Gm12320, Dhx33,
Derl2, Mis12, Aipl1, Pimreg, Txndc17, 4933427D14Rik, Gm57849, Med31, 4930563E22Rik, ENSMUSG00000084599, Mybbp1a, Gm12712, Ankfy1, Zzef1, Cyb5d2, Aspa, Gm24211, Mettl16, Mnt, Sgsm2, Rpa1, Smyd4, Serpinf1, Prpf8, Slc43a2,
Pitpna, Myo1c, Gm16075, Rflnb, Glod4, Mrm3, ENSMUSG00000024205, Gosr1, ENSMUSG00000088913, Nsrp1, Mir423, Coro6, Gm10392, Taok1, Nufip2, Fam222b, Rab34, Supt6, Sdf2, Rskr, Pigs, Unc119, Sarm1, Ift20, Tnfaip1,
D11Bhm181e, Gm11196, Nlk, Nos2, Lgals9, Nf1, ENSMUSG00000070354, Evi2a, Rab11fip4os1, Rab11fip4os2, Mir193a, ENSMUSG00000086474, Suz12, Crlf3, Atad5, Tefm, Rnf135, Zfp207, Psmd11, Cdk5r1, Myo1d, Ccl2, Gm17268, ENSMUSG00000081828, Lig3,
Gm11423, Slfn5os, Slfn9, Slfn3, ENSMUSG00000064856, Ap2b1, Taf15, Ccl9, E230016K23Rik, Wfdc17, Tada2a, Myo19, Pigw, Znhit3, Mir5110, Tbx2, 2610027K06Rik, Ints2, Rnft1, Rps6kb1, Gm11478, Ska2, Prr11, Trim37, Gm11491,
Ppm1e, Rad51c, Tex14, ENSMUSG00000095969, ENSMUSG00000096205, ENSMUSG00000098943, ENSMUSG00000105025, ENSMUSG00000098925, ENSMUSG00000105115, Rnf43, Supt4a, Dynll2, Gm15892, Vezf1, ENSMUSG00000108634, Akap1, 4930556N13Rik, Coil, Gm11496, Trim25, Gm22534, ENSMUSG00000089485, ENSMUSG00000085798, Tmem100, Cox11,
Stxbp4, Spag9, B230206L02Rik, Luc7l3, Cacna1g, Acsf2, Mrpl27, Eme1, Kat7, Gm11520, Fam117a, Gm11521, Slc35b1, Gm29477, Phb1, Zfp652, Zfp652os, Phospho1, ENSMUSG00000085578, 4833417C18Rik, Snf8, Atp5mc1, Hoxb6, ENSMUSG00000075589, Gm11531,
Snx11, ENSMUSG00000081249, Nfe2l1, Copz2, Sp2, Scrn2, Gm11592, Mrpl45, Arhgap23, 2410003L11Rik, ENSMUSG00000085586, ENSMUSG00000093004, Psmb3, Cwc25, Snora21, Rpl23, Fbxo47, Gm11630, ENSMUSG00000093013, Arl5c, Rpl19, Gm11631, Med1, Cdk12, ENSMUSG00000098827,
Erbb2, Mien1, Gm12352, Ormdl3, Med24, Thra, Rapgefl1, Cdc6, Rara, Top2a, Igfbp4, Smarce1, Krt10, Gm11939, Krtap2-4, Krtap4-25, Krt14, Eif1, ENSMUSG00000091478, Gm12348, Klhl11, Odad4, Dnajc7, Nkiras2, Dhx58,
Stat5a, Stat3, Cavin1, Coasy, Mlx, Retreg3, Tubg1, Plekhh3, Cntnap1, Ccr10, Rpl27, Ifi35, Rnd2, Rdm1, ENSMUSG00000065767, ENSMUSG00000064702, ENSMUSG00000065251, ENSMUSG00000065944, Etv4, Meox1, Tmub2, Grn, Fam171a2, ENSMUSG00000092641, Itga2b,
Fzd2, ENSMUSG00000086283, Ccdc43, ENSMUSG00000086162, Gjc1, Kif18b, Nmt1, Hexim1, Hexim2, Map3k14, ENSMUSG00000078635, Lrrc37a, Lyzl6, Gosr2, C130046K22Rik, Arf2, Sppl2c, Kansl1, Cdc27, Myl4, Mettl2, Dcaf7, Taco1, ENSMUSG00000085255, Map3k3,
Limd2, ENSMUSG00000075480, Ddx42, Ccdc47, Ftsj3, Psmc5, Ern1, Snord104, Gm22711, ENSMUSG00000105884, Pecam1, Milr1, ENSMUSG00000083356, 1810010H24Rik, Bptf, Pitpnc1, Helz, ENSMUSG00000059706, ENSMUSG00000086078, Cep112, Axin2, Gna13, Amz2, ENSMUSG00000086733, Prkar1a,
Gm11684, 1700012B07Rik, Abca8b, Abca8a, Abca9, Abca5, ENSMUSG00000085324, ENSMUSG00000087259, 1700092K14Rik, Rpl38, Dnai2, Gprc5c, Cd300ld, Cd300ld3, Nherf1, Fdxr, Jpt1, Sumo2, Slc25a19, Grb2, Tmem94, Recql5, Sap30bp, Unk, Wbp2,
Mrpl38, Fbf1, Rnf157, Prpsap1, Prcd, Mxra7, Mfsd11, Srsf2, Sec14l1, Septin9, Gm16045, Gm11729, ENSMUSG00000054418, Tmc6, Tha1, Socs3, Cyth1, Timp2, Cant1, C1qtnf1, Gm11747, Cbx8, Sgsh, Slc26a11, Rptor,
Cep131, Slc38a10, ENSMUSG00000085636, Reno1, ENSMUSG00000043993, Hgs, Arl16, Slc25a10, ENSMUSG00000086929, P4hb, Arhgdia, ENSMUSG00000102881, Alyref, Anapc11, Npb, Mafg, Pycr1, Cenpx, Lrrc45, Dcxr, Cbr2, Fasn, Gm11774, Ogfod3, Hexd,
Cybc1, Narf, Gm11866, Fn3krp, Tbcd, Gm12589, Rab10, Kif3c, Asxl2, 1110002L01Rik, ENSMUSG00000118499, Dtnb, Gm48001, Adcy3, Cenpo, Ptrhd1, Itsn2, Gm3625, Sf3b6, Wdcp, Ubxn2a, Gm48532, Ldah, ENSMUSG00000112694, Pum2,
Sdc1, ENSMUSG00000096940, Laptm4a, Wdr35, Ttc32, 1700022H16Rik, Osr1, Ddx1, Nbas, ENSMUSG00000096633, Gm4804, Gm48558, Gm48607, Lpin1, Gm36495, Rock2, Pdia6, Gm22748, Gm48313, Gm49326, Gm49331, Asap2, Iah1, Klf11, Cys1,
Kidins220, ENSMUSG00000113774, Id2, Cmpk2, Sox11, Gm25408, Lamb1, Dld, Cbll1, Gm29541, Bcap29, Dus4l, Cog5, Prkar2b, Sypl1, 4933406C10Rik, Gm16267, Atxn7l1, Polr1f, Hdac9, ENSMUSG00000052376, ENSMUSG00000089043, ENSMUSG00000105488, Ahr, Gm48236,
Gm48264, Crppa, ENSMUSG00000091007, Etv1, Gm17056, Gm17024, Ifrd1, Gm7008, Mir1938, Dock4, Zfp277, Lrrn3, Pnpla8, Gm47096, G2e3, Scfd1, Ap4s1, Heatr5a, Dtd2, Nubpl, ENSMUSG00000064489, Npas3, ENSMUSG00000096349, Snx6, Cfl2,
ENSMUSG00000113209, Baz1a, Gm20403, Ppp2r3c, Prorp, Psma6, Nfkbia, Brms1l, Pax9, Mipol1, Sec23a, Pnn, Mia2, Gm527, Klhl28, Fancm, Gm47870, Mis18bp1, Gm47987, Rps29, ENSMUSG00000099021, ENSMUSG00000105788, ENSMUSG00000106279, Lrr1, Gm49384,
Klhdc1, Nemf, ENSMUSG00000099250, ENSMUSG00000105145, ENSMUSG00000105398, Vcpkmt, L2hgdh, Dmac2l, Atl1, Map4k5, Gm3086, Sav1, Gm48847, ENSMUSG00000113302, ENSMUSG00000112950, Actr10, Arid4a, 3110056K07Rik, Timm9, 2700049A03Rik, ENSMUSG00000113278, 4930404H11Rik, Pcnx4, Dhrs7, Six4,
Trmt5, Slc38a6, D830013O20Rik, 2210039B01Rik, Gm8075, Hif1a, ENSMUSG00000087700, Snapc1, Gm39473, Ppp2r5e, Wdr89, Sgpp1, Hspa2, 4930426I24Rik, Fntb, Churc1, Max, Pals1, Vti1b, Rad51b, Zfyve26, 9430078K24Rik, ENSMUSG00000112545, Gm47767, Actn1,
Gm47766, Gm30025, Exd2, Erh, Slc39a9, Ccdc177, Susd6, Gm47941, Srsf5, ENSMUSG00000112880, Slc8a3, Cox16, S2bpcox16, Synj2bp, Gm17191, ENSMUSG00000091947, Med6, Dpf3, Zfyve1, Rbm25, Psen1, Acot2, Acot4, ENSMUSG00000113475, Dnal1,
ENSMUSG00000113052, Ptgr2, Fam161b, Coq6, Entpd5, Bbof1, Gm48709, Ylpm1, Eif2b2, Gm46369, Acyp1, Zc2hc1c, Tmed10, Gm47819, Tgfb3, Gm48008, ENSMUSG00000091942, Irf2bpl, Gm6566, Tmed8, Samd15, Sptlc2, Tshr, Cep128, Gtf2a1,
ENSMUSG00000086689, Sel1l, Flrt2, Kcnk10, Spata7, Ptpn21, Ttc8, Gm47109, Gm26839, Gm47196, Gm19951, Gm47207, Gm47206, Nrde2, Gm48296, Gm10432, Gm48381, Ttc7b, Rps6ka5, Ccdc88c, Ppp4r3a, D130020L05Rik, Fbln5, Lgmn, Itpk1,
Ubr7, Gm20604, Gon7, Gm28051, Btbd7, Otub2, Ddx24, Ifi27, Dicer1, Syne3, Bdkrb1, Atg2b, Gskip, Vrk1, Ccnk, Setd3, Ccdc85c, Wars1, Wdr25, ENSMUSG00000097451, B830012L14Rik, Gm3379, Gm47187, 3110009F21Rik, ENSMUSG00000113193,
ENSMUSG00000113605, Ppp2r5c, Gm19605, Wdr20, Mok, 4921507G05Rik, Gm26912, Zfp839, Rcor1, Exoc3l4, Mark3, Zfyve21, Xrcc3, Tmem179, Adss1, Cep170b, Clba1, ENSMUSG00000097476, Brf1, Tex22, Crip2, Crip1, Ighd2-7, ENSMUSG00000094533, Zfp386,
ENSMUSG00000105984, Gm48618, Esyt2, Gm48079, ENSMUSG00000065348, Sp8, ENSMUSG00000021908, Macc1, Gdi2, Tasor2, Asb13, ENSMUSG00000113259, Calm4, Net1, Akr1c14, Akr1e1, ENSMUSG00000094772, ENSMUSG00000053499, Gm47450, ENSMUSG00000080562, Gm47507, Gm46401, Gm47514, Pitrm1, Pfkp,
Idi1, Gm48574, Larp4b, Gm28155, Zmynd11, Mtr, Heatr1, Gm30239, Ero1b, Gm48445, Gm48455, Lyst, Tbce, Ggps1, Arid4b, Psma2, Mrpl32, AW209491, B230303A05Rik, A530046M15Rik, Inhba, Gm48444, ENSMUSG00000087872, Mplkip, Sugct,
Rala, ENSMUSG00000113528, Yae1d1, Vps41, Gm18131, Epdr1, Sfrp4, Gpr141, Elmo1, Gm47665, Trim27, Zkscan4, ENSMUSG00000082396, Zkscan8, H2ac13, H2bc13, ENSMUSG00000105014, H3c10, H2ac14-ps, ENSMUSG00000105238, H2bc14, H4c12, H2ac15, H2bc15, ENSMUSG00000105580,
H3c11, H2bc22, H2ac22, ENSMUSG00000106281, Mir1983, Gm11292, H2bc12, H2ac12, ENSMUSG00000104608, H2bc11, H2ac11, ENSMUSG00000105433, Gm11333, Zfp322a, C230035I16Rik, ENSMUSG00000113440, ENSMUSG00000104750, H4c8, Gm11335, H2ac10, ENSMUSG00000105109, H3c7, H2bc9, H3c6, H2bc8,
H2ac8, ENSMUSG00000104771, H3c4, ENSMUSG00000105924, H2bc6, ENSMUSG00000080741, ENSMUSG00000088030, H2bc4, H2ac6, ENSMUSG00000104997, H1f6, H4c3, H3c3, H2bc3, H2ac5-ps, ENSMUSG00000106595, H2ac4, ENSMUSG00000106203, H3c2, H4c2, ENSMUSG00000075029, Ripor2, Gmnn, BC005537, Acot13,
Tdp2, Mrs2, Nrsn1, Gm11351, Gm11352, ENSMUSG00000092093, Cdkal1, E2f3, Gm23206, Gm11369, Gm11376, ENSMUSG00000085620, ENSMUSG00000087220, 1700018A04Rik, Gmds, ENSMUSG00000113965, Mylk4, Wrnip1, Serpinb1a, Serpinb6b, Serpinb9, Serpinb6c, 1110046J04Rik, Nqo2, Bphl,
4930447K03Rik, Tubb2b, Gm6129, Fam50b, Gm48703, Cdyl, Rpp40, Gm48746, ENSMUSG00000114708, ENSMUSG00000114329, ENSMUSG00000100760, Gm47730, Gm29458, Gm47732, ENSMUSG00000114665, Rreb1, ENSMUSG00000114525, Txndc5, ENSMUSG00000114638, Gm48056, Bloc1s5, Gm47400, Eef1e1, Gm47348, Gm47061,
Tfap2a, ENSMUSG00000114723, Tmem14c, Smim13, Tmem170b, Hivep1, Edn1, Ranbp9, Jarid2, Dtnbp1, Mylip, Gm47460, Stmnd1, Cap2, ENSMUSG00000114752, Gm47523, Kif13a, ENSMUSG00000114843, 4930471G24Rik, 4931429P17Rik, Gm36346, Gm48648, ENSMUSG00000095214, Ptpdc1, Card19,
Fgd3, Bicd2, Tes3-ps, Ecm2, Aspn, Omd, Cenpp, Nol8, Iars1, Gm48052, Fbxw17, Gm32834, Cks2, Gm22806, Secisbp2, Gm26651, Gm37872, Diras2, Syk, ENSMUSG00000113737, Auh, Ror2, Msx2, Gm48623, Gm16248,
4833439L19Rik, Cltb, Faf2, Lman2, Grk6, Pdlim7, Ddx41, ENSMUSG00000114633, Fam193b, Tmed9, Caml, B230219D22Rik, Txndc15, ENSMUSG00000114604, Smad5, ENSMUSG00000098328, ENSMUSG00000098614, ENSMUSG00000098732, 1700066J03Rik, Ubqln1, Qng1, Hnrnpk, Rmi1, ENSMUSG00000021557, Naa35,
Golm1, Isca1, ENSMUSG00000089875, Tut7, ENSMUSG00000114354, Gm48390, Gm48397, ENSMUSG00000114452, ENSMUSG00000076246, Zfp935, Zfp1008, ENSMUSG00000095020, Platr25, ENSMUSG00000096098, Fbp2, Gm48812, Gm47602, Mir23b, Mir27b, Mir3074-1, Mir24-1, ENSMUSG00000089854, Ercc6l2, Slc35d2, Prxl2c,
Ctsl, Slc71a2, Uqcrb, Ramacl, Ptdss1, Mterf3, Zfp712, ENSMUSG00000114516, Zfp708, Zfp759, Zfp458, Zfp457, Zfp595, Zfp874a, Gm38307, Zfp874b, Zfp58, Zfp738, Gm48894, ENSMUSG00000044081, Zfp65, Zfp273, Krabd5, Fastkd3, Mtrr,
Tent4a, Ice1, ENSMUSG00000113909, ENSMUSG00000113796, Ndufs6, Mrpl36, Gm8062, Pdcd6, Sdha, Ccdc127, Lrrc14b, Zfp72, ENSMUSG00000112964, Zfp825, Gm49763, Gm47469, Gm46430, Erap1, Glrx, Rhobtb3, Rfesd, Arsk, Skic3, Slf1, 2210408I21Rik,
Nr2f1, Nr2f1os, Arrdc3, ENSMUSG00000089827, ENSMUSG00000114554, 9330111N05Rik, Gm48568, Adgrv1, Lysmd3, Cetn3, ENSMUSG00000097793, ENSMUSG00000114372, Mef2c, Gm49223, Edil3, Hapln1, Tmem167, Xrcc4, Gm29540, Msh3, Dhfr, Fam151b, Zfyve16, Homer1, Arsb,
Gm47210, Gm15907, Aggf1, F2rl1, F2rl2, Poc5, Gm48575, Gm48609, Plp2rt, Gfm2, Nsa2, Hexb, Gm5086, Gm34388, Arhgef28, Btf3, Gm9828, Gm29501, ENSMUSG00000092116, Fcho2, Tnpo1, Gm47057, Map1b, ENSMUSG00000114282, Mccc2,
Bdp1, Smn1, Kdg4, Cenph, Pik3r1, Mast4, Gm47849, Gm47851, Nln, Sgtb, Cwc27, Srek1ip1, Htr1a, ENSMUSG00000042590, Dimt1, Kif2a, 3830408C21Rik, AI197445, Smim15, Plk2, Gm15287, Slc38a9, Gzmk, ENSMUSG00000088814, 4921509O07Rik,
Arl15, Ndufs4, Mocs2, Pelo, Itga1, Gm49395, Mrps30, ENSMUSG00000097411, Gm47336, Nnt, ENSMUSG00000116207, Hmgcs1, Zbtb35, Tcstv4, Pdhb, Ptprg, Gm48603, Cep15, Gm49355, Gm48267, Gm15913, Gm11100, Thoc7, Il3ra, Top2b,
Gm48163, Ube2e1, ENSMUSG00000083606, Ube2e2, Nid2, Rtraf, Kcnk5, Nudt13, Ecd, Fam149b, Mrps16, ENSMUSG00000084942, Anxa7, Ppp3cb, 1810062O18Rik, Usp54, ENSMUSG00000099966, Synpo2l, Pofut4, Chchd1, ENSMUSG00000097577, Zswim8, Camk2g, Gm30108, Adk,
Kat6b, Dusp13b, ENSMUSG00000084940, Samd8, Rps24, Gm47907, Gm26660, Gm32307, Zmiz1, Gm47920, Ppif, ENSMUSG00000104183, Zcchc24, Gm18578, Crb1-ps, Slmap, Gm18215, Dennd6a, Arf4, ENSMUSG00000090861, Appl1, Dcp1a, Tkt, Prkcd, Sfmbt1,
ENSMUSG00000115723, Stimate, Itih1, Nek4, Glt8d1, Spcs1, Pbrm1, Uqcc5, Nt5dc2, Stab1, Nisch, Sema3g, Ankrd28, ENSMUSG00000115120, Dph3, Oxnad1, Ncoa4, Gm23946, Ogdhl, Ercc6, ENSMUSG00000115523, Mapk8, Anxa8, Gm49129, Gm24998,
Gm49202, Bmpr1a, Gm17110, Cdhr1, Tspan14, Gm17173, Gnpnat1, ENSMUSG00000115209, ENSMUSG00000115275, Fermt2, Gm49124, Ddhd1, Mir5131, Gm15221, Gm48911, 4933425B07Rik, Gm49319, Cdkn3, ENSMUSG00000115410, Mir378c, Gm18811, Lgals3, Dlgap5, Fbxo34, Atg14,
4930538L07Rik, ENSMUSG00000021846, Tmem260, Ap5m1, Exoc5, Gm48938, Klhl33, Osgep, Apex1, Pip4p1, Rnase10, Ang2, Mettl17, Zfp219, Hnrnpc, Tox4, Rab2b, Mettl3, Or10g3b, Trav10d, Trav10, Trav5-2, Trav17, Trdv1, Dad1,
Abhd4, Slc7a7, Mrpl52, Mmp14, ENSMUSG00000115270, Lrp10, ENSMUSG00000115767, Prmt5, Haus4, Psmb5, Cdh24, Gm17606, ENSMUSG00000040840, Acin1, 1700123O20Rik, Homez, Ngdn, Zfhx2, Pck2, Dcaf11, ENSMUSG00000053588, Rnf31, Psme2, Irf9, Tm9sf1,
Gm49747, Gmpr2, Nedd8, Cideb, Parp4, Cpap, Mphosph8, Btf3-ps18, Zmym5, 2410022M11Rik, Zmym2, Gm23593, Ift88, Eef1akmt1, 1700039M10Rik, Lats2, Gm49361, Micu2, ENSMUSG00000097303, Phf11d, Cdadc1, Tnfrsf19, ENSMUSG00000115627, Sacs, Kpna3,
Trim13, Mir16-1, Mir15a, ENSMUSG00000102151, Ints6, Wdfy2, Mir8098, Ctsb, Fdft1, Gata4, Mtmr9, Kif13b, Hmbox1, Ints9, Gm48433, Zfp395, Nuggc, Esco2, Clu, Trim35, 1700001G11Rik, ENSMUSG00000114618, Dpysl2, Gm5464, Bnip3l,
ENSMUSG00000098365, ENSMUSG00000114697, Gm20667, Kctd9, Mir6539, Dock5, ENSMUSG00000114621, R3hcc1, Rhobtb2, Egr3, Sorbs3, Gm4240, Polr3d, Mir320, Nudt18, Fhip2b, Gfra2, Fndc3a, Gm41206, Rcbtb2, Lpar6, Med4, Htr2a, Esd, Cog3,
Gtf2f2, Gpalpp1, Nufip1, Tsc22d1, ENSMUSG00000115092, 1700108F19Rik, Gm30246, Enox1, Gm49003, Dnajc15, Akap11, Dgkh, Vwa8, ENSMUSG00000115637, Naa16, Mtrf1, Kbtbd7, Kbtbd6, Wbp4, Elf1, ENSMUSG00000093684, Diaph3, Tdrd3, Gm9275, Gm16331,
Bora, Mzt1, Pibf1, Dis3, ENSMUSG00000115319, Commd6, Lmo7, ENSMUSG00000053821, ENSMUSG00000088971, Gm34643, ENSMUSG00000114980, Cln5, Fbxl3, ENSMUSG00000115762, 4930432J09Rik, Obi1, ENSMUSG00000094275, 9330188P03Rik, Spry2, Mir17hg, Gpr180, Dnajc3, Rap2a, Dock9, Tm9sf2,
ENSMUSG00000085615, Gm49260, Gm54621, Selenop, Ghr, ENSMUSG00000087221, Card6, Prkaa1, Ttc33, ENSMUSG00000087532, Ptger4, Gm20957, Gm16311, Dab2, Fyb1, Osmr, Gm38282, Lifr, Gdnf, Cplane1, Nipbl, Slc1a3, Nadk2, Lmbrd2, Skp2,
Dnajc21, Gm17044, ENSMUSG00000115151, C1qtnf3, Amacr, Tars1, Npr3, Gm5144, Sub1, ENSMUSG00000115441, Zfr, Gm49240, ENSMUSG00000115356, Golph3, ENSMUSG00000103130, Drosha, 6030458C11Rik, Gm18714, Gm5468, Gm48956, ENSMUSG00000089639, Retreg1, Marchf11, Trio, Dap,
ENSMUSG00000068964, Ropn1l, Gm49208, Marchf6, Cmbl, Cct5, Atpsckmt, ENSMUSG00000107924, ENSMUSG00000115140, Laptm4b, ENSMUSG00000084738, Rpl30, ENSMUSG00000115685, Rida, Pop1, Gm48932, Osr2, Vps13b, Cox6c, Rnf19a, Gm34150, Pabpc1, ENSMUSG00000115834, Gm49282, Gm49397,
ENSMUSG00000097679, Gm49312, Gm8705, Klf10, 2310043O21Rik, ENSMUSG00000115547, Atp6v1c1, Gm45924, Baalc, Gm49097, Lrp12, Oxr1, ENSMUSG00000097232, Abra, Gm24751, Gm49438, Angpt1, Rspo2, Ebag9, Csmd3, Trps1, Eif3h, Utp23, Rad21, Tnfrsf11b,
Colec10, Taf2, Has2os, Zhx2, Gm16006, Derl1, Tbc1d31, 9130401M01Rik, Ntaq1, Gm24041, Tmem65, Gm49356, Ndufb9, Tatdn1, Mtss1, Gm7691, Trib1, ENSMUSG00000116498, Myc, Pvt1, ENSMUSG00000098998, ENSMUSG00000098308, Gm49014, Gm41336, Cyrib,
Asap1, Tmem71, Tg, ENSMUSG00000093387, Ago2, Ptk2, Gm49066, Slc45a4, Arc, Lynx1, ENSMUSG00000100880, Ly6e, Gm5960, Gm28113, Top1mt, Zc3h3, Naprt, Pycr3, Zfp707, ENSMUSG00000116120, Parp10, Smpd5, Cyc1, Mroh1, Hsf1,
Bop1, Fbxl6, Slc52a2, Ppp1r16a, Slc33a2, Lrrc14, Recql4, Commd5, Rpl8, Zfp647, 1110038F14Rik, Apol6, ENSMUSG00000095245, Rbfox2, ENSMUSG00000116413, Gm6506, Gm8233, Gm18911, Myh9, Txn2, Cacng2, ENSMUSG00000092375, Ift27, Gm49694, Kctd17,
Il2rb, Gm49490, Card10, Lgals2, Gga1, Triobp, ENSMUSG00000116287, Ankrd54, Eif3l, Polr2f, 1700088E04Rik, Pick1, Gm49486, Pla2g6, Maff, Tmem184b, Ddx17, Cby1, Fam227a, Tomm22, Josd1, Gtpbp1, Sun2, Gm16576, Cbx6,
Npcd, Rpl3, ENSMUSG00000105167, Gm24204, Mief1, Sgsm3, Gm31462, Mrtfa, 4930483J18Rik, 8430426J06Rik, Xpnpep3, St13, L3mbtl2, Rangap1, Zc3h7b, Aco2, Phf5a, Csdc2, Gm5805, Xrcc6, Desi1, Snu13, Ccdc134, Smdt1, Gm20324

Transcription factor: Dlx5 (distal-less homeobox 5)
